PD229744
Homo sapiens, Probes & Drugs

Targets (14):
- FBXO3 (F-box protein 3): biochemical pActivity 5.32
- KDM4E (lysine demethylase 4E): biochemical pActivity 4.6
- L3MBTL1 (L3MBTL histone methyl-lysine binding protein 1): biochemical pActivity 5.45
- CASP3 (caspase 3): biochemical pActivity 4.89
- LMNA (lamin A/C): biochemical pActivity 4.8
- KMT2A (lysine methyltransferase 2A): biochemical pActivity 4.55
- MAPT (microtubule associated protein tau): biochemical pActivity 4.85
- SENP7 (SUMO specific peptidase 7): biochemical pActivity 4.45
- SENP8 (SUMO peptidase family member, NEDD8 specific): biochemical pActivity 4.99
- MEN1 (menin 1): biochemical pActivity 4.55
- MCL1 (MCL1 apoptosis regulator, BCL2 family member): biochemical pActivity 5.81
- AMPC: biochemical pActivity 6.15
- FFP: biochemical pActivity 4.3
- SENP6 (SUMO specific peptidase 6): biochemical pActivity 5.51
